Organism: Homo sapiens
Source: TFLink, small- and large-scale evidence

Targets (2):
CD40 ERBB2

Transcription factor: XRCC6 (X-ray repair cross complementing 6)
